CASP8AP2 (Homo sapiens): relations recorded in curated interaction databases

CASP8AP2 interacts with ASF1A (BioGRID) [PMID 34079125]; BCL2L1 (BioGRID) [PMID 9027312]; BNIP3L (HPRD) [PMID 17245429]; BRD4 (BioGRID) [PMID 32416067]; CALM1 (BioGRID) [PMID 15840729]; CALM2 (BioGRID) [PMID 15840729]; CALM3 (BioGRID) [PMID 15840729]; CASP10 (IntAct/BioGRID) [PMID 15069192]; CASP8 (IntAct/BioGRID/HPRD) [PMID 10235259, 11340079, 17245429]; CFAP418 (IntAct) [PMID 36233334]; COIL (BioGRID) [PMID 34079125]; CREBBP (BioGRID) [PMID 28680062]; CREM (BioGRID) [PMID 21988832]; CTBP2 (BioGRID) [PMID 21988832]; DNAJB1 (BioGRID) [PMID 33957083]; E2F1 (BIND) [PMID 12808131]; FADD (IntAct/BioGRID/HPRD) [PMID 10235259]; FAS (BioGRID/HPRD) [PMID 10235259]; GLUL (IntAct/BioGRID) [PMID 20936779]; H4C1 (BioGRID) [PMID 30804502]; H4C11 (BioGRID) [PMID 30804502]; H4C12 (BioGRID) [PMID 30804502]; H4C13 (BioGRID) [PMID 30804502]; H4C14 (BioGRID) [PMID 30804502]; H4C15 (BioGRID) [PMID 30804502].
CASP8AP2 interacts with H4C16 (BioGRID) [PMID 30804502]; H4C2 (BioGRID) [PMID 30804502]; H4C3 (BioGRID) [PMID 30804502]; H4C4 (BioGRID) [PMID 30804502]; H4C5 (BioGRID) [PMID 30804502]; H4C6 (BioGRID) [PMID 30804502]; H4C8 (BioGRID) [PMID 30804502]; H4C9 (BioGRID) [PMID 30804502]; HDAC1 (IntAct/BioGRID) [PMID 28514442, 33961781, 34709266]; KDM1A (BioGRID) [PMID 34709266]; MAX (BIND) [PMID 12808131]; MX1 (BioGRID) [PMID 25447205]; NAA10 (BioGRID) [PMID 32296183]; NPAT (IntAct/DIP) [PMID 17003125]; NR3C1 (BioGRID) [PMID 14978255]; NR3C2 (BioGRID) [PMID 14978255]; NUP43 (BioGRID) [PMID 37689310]; PHF21A (BioGRID) [PMID 34709266]; PIAS1 (IntAct/BioGRID) [PMID 21338522]; PML (BioGRID) [PMID 21988832]; PRKN (BioGRID) [PMID 35256949]; RAD51 (BioGRID) [PMID 35061896]; RCOR1 (BioGRID) [PMID 33961781, 34709266]; SCOC (IntAct/BioGRID) [PMID 28514442, 33961781]; SNRNP40 (BioGRID) [PMID 37689310].
CASP8AP2 interacts with SP100 (IntAct/HPRD) [PMID 17245429]; SREBF2 (IntAct/BioGRID) [PMID 20936779]; SUMO1 (BioGRID) [PMID 23086935]; SUMO2 (BioGRID) [PMID 23086935]; SYMPK (BioGRID) [PMID 29395067]; TAF1 (BIND) [PMID 12808131]; TCL1A (BioGRID) [PMID 32296183]; TNIP2 (BioGRID) [PMID 27609421]; TP73 (IntAct) [PMID 21725362]; TRAF2 (BioGRID/HPRD) [PMID 11340079]; TRIM21 (BioGRID) [PMID 20697732]; UBE2I (IntAct/BioGRID) [PMID 15561718, 19549727, 20936779]; VIRMA (BioGRID) [PMID 29507755].